Organism: Homo sapiens
Source: Enrichr library lncHUB lncRNA Co-Expression
Set type: genes whose expression correlates most with the named gene across public RNA-seq samples
Resource: https://amp.pharm.mssm.edu/lnchub/

Genes (100):
AGO3 ANKAR ANKRD36 ANKRD36B ANKRD36C ANKRD44 ANKRD61 ARID1B ARL17A ATAD2B ATAD5 ATM ATXN3 BAZ2B BDP1 BIRC6 BRWD1 BTBD18 C11orf65 C6orf163 CCDC7 CD160 CEP295 CHD9 EBLN2
GCNT7 GDAP2 GPR18 GPR52 HELB HELZ HYCC2 INO80D JMJD1C KMT2C LCOR MAP3K2 MBD5 MYSM1 N4BP2L2 NEBL NFAT5 NKTR NOTCH2NLA OCLM OR1L6 PHC3 PHIP POU5F2 RC3H1
REL SCLT1 SHPRH SLC60A2 SMG1 SPATA31G1 SPDYE1 SPDYE16 SPDYE2 SPDYE2B SPDYE5 SPDYE6 SPDYE9 SREK1 SUMO4 TAS2R13 TAS2R19 TAS2R20 TAS2R3 TAS2R30 TAS2R31 TAS2R4 TAS2R43 TAS2R46 TAS2R50
TET2 TMPPE TNRC6B TYW5 UBN2 USP34 USP45 VPS13B VPS13C WDPCP ZBTB37 ZNF124 ZNF141 ZNF207 ZNF26 ZNF292 ZNF451 ZNF460 ZNF518A ZNF66 ZNF782 ZNF808 ZNF81 ZNF852 ZNF891

Gene list: RSF1-IT2
